Set: Juvenile Hemochromatosis
Species: Homo sapiens
Database: Harmonizome dataset DisGeNET Gene-Disease Associations
Link: https://www.disgenet.org/browser/0/1/0/C0268060
Set type: disease
Association: gene-disease associations curated from genetic association studies
Measurement: genetic association by data aggregation from genome-wide association and other genetic association studies

Genes (17):
- RGMB (repulsive guidance molecule BMP co-receptor b)
- RRS1 (regulator of ribosome synthesis 1)
- ST14 (ST14 transmembrane serine protease matriptase)
- BCL2 (BCL2 apoptosis regulator)
- RGMA (repulsive guidance molecule BMP co-receptor a)
- HAMP (hepcidin antimicrobial peptide)
- HJV (hemojuvelin BMP co-receptor)
- MTNR1B (melatonin receptor 1B)
- SLC39A1 (solute carrier family 39 member 1)
- EPO (erythropoietin)
- ESR1 (estrogen receptor 1)
- MT2A (metallothionein 2A)
- BMP6 (bone morphogenetic protein 6)
- HFE (homeostatic iron regulator)
- TMPRSS6 (transmembrane serine protease 6)
- NR5A2 (nuclear receptor subfamily 5 group A member 2)
- TFR2 (transferrin receptor 2)
